# Human Complement System

Organism: Homo sapiens
Source: miEAA, miRPathDB WikiPathways mature

microRNAs (14):
- hsa-miR-1268a
- hsa-miR-1268b
- hsa-miR-127-5p
- hsa-miR-1297
- hsa-miR-146a-5p
- hsa-miR-29b-3p
- hsa-miR-4465
- hsa-miR-4486
- hsa-miR-4649-5p
- hsa-miR-516a-5p
- hsa-miR-6729-5p
- hsa-miR-6777-5p
- hsa-miR-6821-5p
- hsa-miR-6889-5p
